Transcription factor: OVOL1 (ovo like transcriptional repressor 1)
Species: Homo sapiens
Database: ChEA3 tissue library, cervix
Content: genes co-expressed with the factor in samples of this tissue

Co-expressed genes (300):
MALL, GJB4, CTNNBIP1, TUBBP5, IVL, PRSS3, CARD11, CLCA4, LTF, KRT78, SAA1, AC243587.1, HMGN2P5, P2RY1, SPTLC1P1, ZNF718, LMCD1, GPR15LG, RP11-402P6.9, AC098826.5, ADIRF, ATP2C2, ANO1, PLA2G4E, IGF2,
CSNK2A3, ZNF137P, AC027612.6, RP11-1223D19.2, RP11-204M4.2, TMEM191A, RAET1L, RP11-453E17.3, STARD5, ETNK2, MYADM, ANKRD6, ADGRF5, KLK12, NT5C1B, IGKV2-30, HNRNPA1P62, COCH, ZFP90, FGF11, SH3BP1, ALDH3B2, NRXN2, LCE3D, UGT2B7,
IGKJ3, IGKV2D-28, ZFP92, FREM1, IGHJ6, AC093724.2, CCL14, SLIT3, FLG, CD27, CTD-2666L21.1, FAM90A1, UPK1A, RP11-478C6.2, CILP, SAA2, TPTE2P1, IGKV1-6, NLRP3P1, CYP4F25P, ADAD2, RP11-17M15.2, TMEM265, TEX21P, MUCL3,
OR4N3P, AC244489.1, CA3, PKHD1L1, RIMBP2, THBS4, PRICKLE2, IGKC, KRT2, DSG1, TFF3, IGLJ2, NCOR1P1, FOXA2, KRT6C, AC007237.2, CHFR, TRBV11-1, YTHDF3, RP11-844P9.2, SYT14P1, RP11-211N8.3, AF011889.5, TP53TG3D, SEC16B,
RP11-236F9.2, RASA4DP, ADH1C, UBE2L4, SBSN, RP11-262H14.11, FAM3D, AL365273.1, SFTA2, ADAMTS19, CDR1, SHISA6, FAM91A3P, KIAA0040, LDC1P, UBE2Q2P16, IGHD, ADH1A, RFLNA, ACOT6, KRT1, AC096579.13, MYCN, BMS1P21, SIGLEC6,
ERLEC1P1, MUC22, CH17-212P11.5, SMIM10L2A, RP11-475I24.9, TMEM61, XKR7, TMEM132C, RP11-15B24.3, AP003419.11, TSSK1B, SAA2-SAA4, CLDN34, LILRP2, MRPL35P3, AC092835.2, CLCP1, IGKJ4, CRNN, MTTP, RP11-574E24.3, OR5AH1P, RP11-206L10.8, RPSAP41, RP11-143N13.4,
CYP4F29P, IDSP1, CSPG4P5, IGKJ1, ADAMTS17, CKS1BP7, RAB44, CCDC179, ANTXRLP1, NUS1P2, ACR, PRSS44P, ABTB3, SPDYE18, VXN, TBC1D14, RP11-294C11.9, MGAM2, CYP4F24P, IGKJ2, FAM187B2P, ZNF729, RP13-33H18.1, ACSM1, H3-7,
RSU1P3, ZNF727, CTD-2302A16.2, HMGN2P35, KRTDAP, HMGN2P15, NDRG2, IQUB, FAM90A12, TMEM191B, AP002884.2, MUC5B, RTL1, RP11-1036E20.7, MOCS1, PRSS2, RP11-404P21.9, FXYD6-FXYD2, PPP1R2P2, AC023908.1, AC131097.4, PTP4A1P6, DEFB109A, CADM3, HSD3BP4,
CTD-2285G11.1, CALML3, RP11-433C9.3, UBE2Q2P11, ITLN2, TRGV1, DEFB109B, GXYLT1P4, RP11-522B15.6, UGT2A3, TRBV27, ACSM5P1, OR2A20P, RPL13, RP11-113C12.4, REG3A, RP11-144C15.1, OR5BA1P, PNOC, RP11-132M7.2, PRSS51, MRPL42P4, RP11-848P1.9, PGAM2, TRGV2,
AC005779.2, PPP1R2P1, RP11-481L19.3, DLGAP2, FXYD2, RNF186, H3P4, RP11-65B7.2, RP11-266K4.1, OR51C1, OR2A1, TMEM238L, ANKRD62P1, OR52V1P, UBE2Q2P6, SRD5A2, RP11-741G21.1, FIGNL2, CLSTN2, NTF3, TRAV8-3, RP13-228J13.10, CDX1, RP11-885B4.2, CEACAM20,
HSD3BP5, OR5BT1P, ZNF705A, RP11-182J1.14, RP11-119J18.1, AC007875.2, SIGLEC17P, CTD-2547E10.6, AC055876.1, REP15, RP11-141C7.2, RP11-303G3.6, HCG22, CSPG4P11, RP11-166N6.3, NKX6-2, LINC02572, GLUD1P6, RP11-100G15.10, DEFB109D, OR7E101P, PPP1R2B, MBL3P, NRXN1, GLUD2,
TDH, RP11-403I13.9, RP11-613H2.1, PARP4P3, RP11-382B18.5, RP11-340E6.1, HMGN2P27, RP11-369J21.13, GPAA1P1, GUCY2C, AC016582.2, RP11-74M13.5, AC018735.1, AC004381.8, AC130709.1, OR2A4, HSFY2, LAMP5, CFAP47, SCGB3A1, GPR79P, PFN1P10, RP1-131F15.2, INHCAP, SAA4
